# hsa-miR-4482

Organism: Homo sapiens
Source: Harmonizome dataset TargetScan Predicted Conserved microRNA Targets
Set type: microRNA
Association: target gene-microRNA associations predicted using conserved miRNA seed sequences
Measurement: association by computational motif search

Genes (152):
SIM1 MYCN CLCN5 SAMD5 AKAP7 SLITRK3 PAFAH2 B3GAT3 UBE2R2 ANKH RFC1 TM9SF3 ADCY1 CIITA KIF6 TLCD3A GOLM2 MKRN1 YAP1 RAB14 LIN54 RWDD4 CITED4 EPHA7 DEPDC1B
AMOTL2 LAMP1 SORL1 RBL1 PRPF40A SLC31A1 LTN1 ASIC1 NRIP3 HHIP ATP2B1 TNKS2 TET3 FZD4 ST6GAL1 CTDSPL2 MBTD1 CILK1 TTYH3 RORB ZRANB1 SIRPA THRB LCOR FOXP2
WNT7B SETDB1 HSPA5 CSMD3 PCDHA8 PCDHA13 UPF1 PCDHA5 PCDHA7 PCDHA12 PCDHA11 PCDHA4 PCDHAC1 PCDHA9 PCDHA6 PCDHA1 PCDHAC2 PCDHA3 PCDHA2 PCDHA10 HAS3 WRNIP1 TAB2 R3HDM2 GTF3C2
CDK6 USF3 JPH3 RNF141 KMT5A SRGAP1 TMOD3 RGS9BP PTCH1 CACNB4 ILF3 MAML3 RAD23B ASB4 LINC02915 FGF9 WDR82 DDAH2 ZMYM2 SPSB1 RCVRN ENY2 PBX1 CSRNP2 CS
STC2 NLGN2 PHF8 RBMS1 JMY GYS1 PLAU CCSER2 CERS5 MFHAS1 ACVR2B TBX15 ZDHHC18 BMPR1A ZCCHC3 RASGRF1 TNRC6B CBFA2T2 ARF3 ITGBL1 TPM3 RNF144B KPNA6 PAX5 TANC2
KLHL31 SCARA3 SMG6 ACIN1 ANKRD52 TMED5 TRIOBP MACC1 TAOK1 RRP15 ENAH PEX26 ZBTB5 KDM2A MATCAP1 TNRC6C CDC50A RIMOC1 AAK1 DRP2 VANGL1 AFF2 PI15 GATAD2B NACC2
ZMAT3 HNRNPA3

Link: http://www.targetscan.org/cgi-bin/targetscan/vert_70/targetscan.cgi?mirg=hsa-miR-4482
